# intracellular monoatomic ion homeostasis

Organism: Sus scrofa
Source: Gene Ontology annotations
Aspect: biological process
Evidence codes: IEA electronic annotation; ISS sequence or structural similarity

A homeostatic process involved in the maintenance of a steady state level of monoatomic ions within a cell. Monatomic ions (also called simple ions) are ions consisting of exactly one atom.

Genes annotated directly (2):
- RHCG (Rh family C glycoprotein): involved in, IEA; ISS
- RHAG (Rh associated glycoprotein): involved in, IEA

Further genes annotated to more specific terms (283):
IREB2, MT1D, CASR, SLC39A8, SLC4A11, TMEM178A, SLC41A1, SLC26A3, SMDT1, CNR1, TRPA1, ATP6V1H, HAMP, ATP13A2, SMAD4, VPS54, SLC26A6, RMDN3, LOC102162930, CYB561A3, TMEM175, ATP13A5, MAIP1, MT-2B, ATP2B2,
RAB38, TNFRSF11A, HJV, SLC4A3, PLN, LOC102166944, A0A287AF21, RAP1GDS1, FRRS1, ATP6V0D1, RAB20, ATP2B1, STOML2, DRD3, ATP13A4, ATP6V1G1, ZNG1, ATP2C2, A0A287AXL4, BMP6, KCNH1, CD40, MT2B, MT3, STIM1,
SLC8A2, FBXL5, ATP1B3, F1RXT0, ATP2A3, WNT5A, ATP6V1A, BOLA2B, A0A8W4FB28, KCNK16, SMAD5, CAV2, MYC, TRPM7, ARF1, CYB561, SMAD9, APP, OCA2, SLC30A5, WNK4, TMEM203, SELENOK, STC2, ATP1B1,
HTR2A, F1SJA8, GDF2, PDZD8, SLC4A4, ATP4B, CCDC22, ACO1, FTMT, F1SUY7, ATP1B2, STC1, VMA22, TRPC3, SLC4A8, WFS1, SLC24A5, CACNA1A, CFTR, SLC39A10, SOD1, SPPL2C, GLRX3, SCNN1G, MT1A,
SLC35G1, ATP1A3, SLC24A1, HPX, TRPC1, MCU, ATP12A, C19orf12, TFRC, ATP6AP1L, FTHL17, ATP6V0D2, HTR2B, SLC9C1, AFG3L2, CNNM4, PML, SLC25A23, SLC39A9, SLC4A10, CLCC1, A0A287A5K8, LOC100737927, STIM2, TMEM165,
FTL, LAMP1, ISCU, F2, TUNAR, SLC45A2, TMCO1, ATP2C1, SLC9A5, SLC30A7, MCUB, TCIRG1, LETM1, SLC40A1, TRPC5, NUBP1, SLC8A3, A0A8W4FG92, A0A8D0YZP3, LAMP2, SCNN1B, CCL3L1, ATP7A, MCUR1, TMC8,
EGLN1, SLC9A9, ATP13A1, VAPB, F1S983, ATP2B3, MT1C, SLC9A8, SLC39A12, FXN, ATP1A2, PPT1, CLN3, TGM2, CRSP-2, CAV1, DHRS7C, ATP1A4, BOK, EDN1, A0A287AI89, FATE1, SLC9A1, SLC1A1, MT4,
ATP1A1, DRD4, SLC24A2, A0A287B9Z5, LACC1, ATP2B4, SLC39A7, MT1E, ASPH, HRC, A0A8D2BP27, HCRTR2, HTR2C, TSPOAP1, SLC8B1, MICU3, CCDC47, ATP6V1B2, HMOX1, HEPHL1, SLC8A1, SLC39A5, NPPC, GCM2, HVCN1,
SCO2, SLC24A3, TRPC6, A0A5G2QZD3, LOC396563, RYR1, SLC7A11, HCRTR1, TFR2, CA2, I3LP88, KCNJ13, TRPC4, BMP2, HFE, TMC6, CALB2, EDN3, SLC9A4, SLC4A9, SNAPIN, HERPUD1, VMA12, SLC9A6, COX11,
SLC9A3, SLC39A13, BAK1, ATP4A, ABCB7, SLC30A8, TF, DMTN, MT1F, A0A8W4FM29, ATP6AP2, SLC4A7, SLC11A1, F1SUK9, CAV3, CCR1, TPCN2, TMEM94, A0A286ZRK1, PKHD1, CHERP, TRPC7, SLC39A4, CRSP3, CLN5,
KCNQ1, TMEM163, RYR3, EDN2, DMPK, GPHRA, FTH1, ATP13A3, EDNRA, ADCY10, GPR39, GRID2IP, RYR2, ATP6V0A2, MICU2, ITPR1, SV2B, SLC12A5, PACS2, SLC24A4, RAB39A, COX19, NCOA4, ERFE, CASQ2,
PTH, SCNN1A, SLC10A7, CLN6, SLC39A14, ATP2A2, SLC4A1, A0A287BBW3

Identifier: GO:0006873
Synonyms: cellular monoatomic ion homeostasis
Parent terms: is a monoatomic ion homeostasis; is a intracellular chemical homeostasis
Child terms with annotated genes: intracellular monoatomic anion homeostasis (3); intracellular monoatomic cation homeostasis (280)
